PTRH2
Homo sapiens, Enrichr library BioPlex 2017

Set type: proteins that physically interact with the named protein or belong to its complex
Resource: http://bioplex.hms.harvard.edu/

Genes (22):
ARHGEF10, CD7, CHRM3, CLEC5A, DLK1, GPR21, GRPR, HMOX2, HTR2C, HTR3A, MED21, MINDY2, PHYHIP, SCGB2A2, SIGLEC10, SLC18A1, SLC39A12, SLC6A15, TEX29, TLR5, TNFRSF10B, YIPF3
